GO term: L-glutamine:D-fructose-6-phosphate transaminase (isomerizing) activity
Species: Drosophila melanogaster
Database: Gene Ontology annotations
Description: Catalysis of the reaction: D-fructose 6-phosphate + L-glutamine = D-glucosamine 6-phosphate + L-glutamate.
Identifier: GO:0004360
Synonyms: glucosamine-6-phosphate isomerase (glutamine-forming) activity; glutamine-fructose-6-phosphate transaminase (isomerizing) activity
Parent terms: is a amino acid transaminase activity
Aspect: molecular function
Evidence codes: IBA biological aspect of ancestor; IDA direct assay; IEA electronic annotation; IMP mutant phenotype; TAS traceable author statement

Genes annotated directly (2):
- Gfat1 (Glutamine:fructose-6-phosphate aminotransferase 1): enables, IDA PMID:11716769; IMP PMID:32615907; IEA; IBA
- Gfat2 (Glutamine:fructose-6-phosphate aminotransferase 2): enables, IMP PMID:32615907; IMP PMID:34234137; TAS PMID:35159258; IEA; 1 more
